Organism: Mus musculus
Source: miEAA, miRTarBase mature

microRNAs (5):
mmu-miR-1a-3p, mmu-miR-133a-3p, mmu-miR-709, mmu-miR-30e-5p, mmu-miR-210-3p

microRNA set: Ucp2
